embryo
Sus scrofa, TISSUES (Jensen lab), knowledge channel; confidence from 1 to 5

An animal in the early stages of growth and differentiation that are characterized by cleavage, the laying down of fundamental tissues, and the formation of primitive organs and organ systems; especially: the developing human individual from the time of implantation to the end of the eighth week after conception.

Identifier: BTO:0000379
Parent terms: is a embryonic structure
Aspect: BrendaTissueOBO

Genes annotated directly (3):
- ESR2 (estrogen receptor 2): confidence 4, UniProtKB-RC
- LOC100511891 (Protein PIP-1): confidence 4, UniProtKB-RC
- LYSET (lysosomal enzyme trafficking factor): confidence 4, UniProtKB-RC
